Organism: Homo sapiens
Source: ChEA3 tissue library, prostate
Content: genes co-expressed with the factor in samples of this tissue

Co-expressed genes (300):
TPGS2, HORMAD2, CTBP2P6, SLC25A21, CYCSP6, CT83, ADD2, CTBP2P4, IGFBPL1, SHISA7, MFF, UCHL1, B4GALNT1, TMX1, RP11-535M15.2, SNX6, RP1-186E20.1, COCH, BARHL2, KCNQ3, BTG4, GRAMD1B, GKN1, PRTFDC1, PLAAT1,
LHX1, MYO3A, KIRREL2, BRDT, RPRD1A, ERI1, TRNP1, POM121L2, CFL2, AKR1E2, SLC6A6, PNMA2, RP11-415I12.2, PCDHB6, NKX2-4, LY6K, PIP5K1A, CH17-8C20.5, NCEH1, DLX4, CDRT15P14, RPSAP71, USP44, KRT18P41, AXL,
DONSON, MARCHF4, SHC1, PRDM13, PSMA6, SMARCA5, C11orf86, PRORP, TPM3, ANP32E, RP11-88I21.1, NKX2-1, LAPTM4B, RNF212, SH3KBP1, TRIP13, SRXN1, QNG1, EDIL3, RPL31P11, TXNRD1, PCDHA6, RP11-187C18.4, MBIP, CABYR,
MYBL1, METTL4, HNRNPUL1, SMOX, SLC39A1, TRIM16L, SGCE, OSMR, TCF3, FAM24B, SFTA3, CRKL, HMGA1P5, DPY19L1, TAL2, CRIPTOP2, SCFD1, PARP2, NNMT, AC009237.16, TMEM245, EPDR1, POLE2, NQO1, LMO3,
PDE4A, GLS, RP3-407E4.4, RP3-407E4.2, PITX3, FRMD5, SLC16A13, RFLNB, MTRR, MGAT2, RP11-686D22.3, MLNR, ATP10A, KCNK15, MSH2, CTDNEP1, RUMY3, NRM, AGFG1, G6PD, AATF, NCSTN, POPDC3, HEATR6, HEATR5A,
UBQLN4, SHISAL1, CDC37P1, CRIM1, LRRC20, XXBAC-B444P24.10, C20orf141, CHRNB1, OSGIN1, MELTF, CCDC63, SBK3, CH17-262O2.1, DNAAF2, MGAT5B, HPCAL1, CH507-236L23.2, CH507-338C24.2, KIF23, ARRB2, DAW1, ANKRD33B, CERS2, ZNF280B, SLFN12,
HMGA1P3, PTTG1IP, RHOF, SEMA4B, LRRC61, LHFPL4, BCAT1, RMI2, FOXE1, TEX36, HOXB9, MAPKAP1, YY1, ZIC1, CUTC, PLPPR3, FZD2, ANP32A, PFN1, HMGB3, BMI1, ABHD15, COX15, PYGL, SLC4A2,
ENTREP3, FAM167A, RP11-208G20.2, LLGL1, MTCL1, PALM2AKAP2, NFE2, AC090094.1, C5orf22, BCL2L13, PRSS33, PNLIPRP2, ILF2, NUDT5, SIRPAP1, LMNB2, RRP1B, TMEFF1, PCDHA7, ZFR, TMEM14B, MTMR12, PCDHA3, PPP2R3C, LPCAT1,
DROSHA, TMEM151A, CDH24, ALDH3B1, CDKN2A, EIF5A, CTSA, RARRES2P11, KIR2DS1, CACNG6, PLEKHG4, YWHAEP7, CKS1B, HABP4, NKX2-8, CCT5, ATP6V1E1, MCIDAS, RAB31, FAM171A2, DESI2, AMFR, ADORA1, EFHD2, CTSL,
BCAN, MCU, ARHGAP5, ANKRD2, NIFKP8, UBASH3B, ACTG1, TGM2, NAGS, KIRREL1, PLS1, STRN3, PCDHA2, MYEOV, BID, CELF2, RNMT, CYP2S1, TNFRSF1A, ERLIN1, RP11-5P18.10, KLHDC2, PATL1, CSNK2A2, PRTG,
RAB34, IL27RA, AGPAT2, AKR1B1, VAPA, NPC1, RACGAP1, HOXC10, TOP2A, AC009237.17, AC009238.7, MFSD12, RPS20P23, TEX15, P2RY6, DPYSL2, PIGS, GPAT3, RP11-435I10.3, DMRT3, ASPNAT, HNF1B, RNF26, CH507-216K13.1, KLRF1,
IFI27L1, TWSG1, TLR6, HOXA1, MELK, MYL12A, PDE4DIPP1, AC009238.8, PRKCG, PEPD, WDHD1, DDX43, WDR76, C19orf33, ALKBH8, NSUN2, LASP1, SLC35B2, MT1L, FLII, MEIS3P1, G2E3, ZNF560, PTCHD3P3, MED20

Transcription factor: ZNF280A (zinc finger protein 280A)
